Gene set: Acquired Cubitus Valgus
Species: Homo sapiens
Database: Harmonizome dataset DisGeNET Gene-Disease Associations
Link: https://www.disgenet.org/browser/0/1/0/C0158465
Set type: disease
Association: gene-disease associations curated from genetic association studies
Measurement: genetic association by data aggregation from genome-wide association and other genetic association studies

Genes (35):
BCOR, BPTF, BRAF, CBL, CHST3, CLCF1, CUL4B, DYNC2LI1, EVC, EVC2, FGF9, GJA1, GLI1, HUWE1, KRAS, LMX1B, MAP2K1, MAP2K2, NOG, NUP107, PEX1, PEX2, PEX5, POP1, PSMD12,
PTH1R, PTPN11, RAF1, SHOX, SIL1, SOS1, SRY, TUBB3, VPS13B, WNT4
